regulation of endodermal cell fate specification
Macaca mulatta, Gene Ontology annotations

Any process that mediates the specification of a cell into an endoderm cell.

Identifier: GO:0042663
Synonyms: regulation of endoderm cell fate specification
Parent terms: is a regulation of cell fate specification; is a regulation of endodermal cell differentiation
Regulates: regulates endodermal cell fate specification
Child terms with annotated genes: negative regulation of endodermal cell fate specification (1)
Aspect: biological process
Evidence codes: IEA electronic annotation

Genes annotated directly (1):
- DKK1 (dickkopf WNT signaling pathway inhibitor 1): involved in, IEA

Further genes annotated to more specific terms (1):
MESP1
